# resistance to Rho GTPase inhibitor O1

Organism: Schizosaccharomyces pombe
Source: PomBase single-locus phenotype annotations

An increased chemical resistance phenotype observed in the vegetative growth phase of the life cycle in which cells grow in the presence of a higher concentration of GTPase inhibitor O1 than normal.

Genes whose perturbation gives this phenotype (1):
- rho1 (Rho family GTPase Rho1): rho1-A62T (amino_acid_mutation, Not assayed or wild type, cell growth assay) PMID:36854376

Identifier: FYPO:0008215
Parent terms: is a increased resistance to chemical during vegetative growth
